# nuclear type mitochondrial complex I deficiency 27

Organism: Saccharomyces cerevisiae S288C
Source: Alliance of Genome Resources disease annotations
Evidence codes: IEA electronic annotation

A nuclear type mitochondrial complex I deficiency that has material basis in homozygous or compound heterozygous mutation in the MTFMT gene on chromosome 15q22.31.

Associated genes (1):
- FMT1 (methionyl-tRNA formyltransferase): implicated via orthology, IEA based on MTFMT (Hsa)

Identifier: DOID:0112090
Synonyms: MC1DN27
Parent terms: is a autosomal recessive disease; is a nuclear type mitochondrial complex I deficiency
